# tyrosinase activity

Organism: Pseudomonas aeruginosa PAO1
Source: Gene Ontology annotations
Aspect: molecular function
Evidence codes: IDA direct assay

Catalysis of the reaction: L-tyrosine + O2 = L-DOPAquinone + H2O. This reaction can use both monophenols (such as tyrosine) and catechols (o-diphenols) as substrates.

Genes annotated directly (1):
- pvdP (pyoverdine biosynthesis protein PvdP): enables, IDA PMID:24816606

Identifier: GO:0004503
Synonyms: L-tyrosine monooxygenase activity; monophenol monooxygenase activity; monophenol oxygenase
Parent terms: is a oxidoreductase activity, acting on paired donors, with incorporation or reduction of molecular oxygen, another compound as one donor, and incorporation of one atom of oxygen
